BRMS1 (Homo sapiens): relations recorded in curated interaction databases

BRMS1 interacts with ANGPTL4 (IntAct/BioGRID) [PMID 25640309]; APP (BioGRID) [PMID 21832049]; AR (IntAct/BioGRID) [PMID 33640491]; ARID4A (IntAct/BioGRID/HPRD) [PMID 14581478, 16919237, 18211900, 33961781]; BEX2 (IntAct/BioGRID) [PMID 25640309]; BRMS1L (BioGRID/HPRD) [PMID 15451426]; CDC42 (IntAct) [PMID 21311754]; CEP70 (IntAct/BioGRID) [PMID 25416956, 31515488]; CIC (BioGRID) [PMID 29844126]; CREBBP (BioGRID) [PMID 25675294]; CSNK2A1 (BioGRID) [PMID 26980766]; CUL3 (BioGRID) [PMID 22085717]; DIRAS3 (IntAct/BioGRID) [PMID 25640309]; DKK2 (BioGRID) [PMID 33961781]; DNAJB1 (HPRD) [PMID 16919237]; DNAJB6 (IntAct/BioGRID/HPRD) [PMID 16919237]; E2F1 (BioGRID) [PMID 14581478]; EEF1A1 (IntAct/BioGRID/HPRD) [PMID 16169070]; ELF1 (IntAct/BioGRID) [PMID 35140242]; ELF2 (IntAct/BioGRID) [PMID 35140242]; EP300 (BioGRID) [PMID 23269275]; EZH2 (BioGRID) [PMID 27634302]; FHL2 (BioGRID) [PMID 33961781]; FOS (BioGRID) [PMID 36197962]; FOXK1 (IntAct/BioGRID) [PMID 25609649].
BRMS1 interacts with FOXK2 (IntAct/BioGRID) [PMID 25609649]; GATAD1 (BioGRID) [PMID 26841866]; GOLGB1 (IntAct/BioGRID/HPRD) [PMID 16169070]; H4C1 (BioGRID) [PMID 30804502]; H4C11 (BioGRID) [PMID 30804502]; H4C12 (BioGRID) [PMID 30804502]; H4C13 (BioGRID) [PMID 30804502]; H4C14 (BioGRID) [PMID 30804502]; H4C15 (BioGRID) [PMID 30804502]; H4C16 (BioGRID) [PMID 30804502]; H4C2 (BioGRID) [PMID 30804502]; H4C3 (BioGRID) [PMID 30804502]; H4C4 (BioGRID) [PMID 30804502]; H4C5 (BioGRID) [PMID 30804502]; H4C6 (BioGRID) [PMID 30804502]; H4C8 (BioGRID) [PMID 30804502]; H4C9 (BioGRID) [PMID 30804502]; HBP1 (BioGRID) [PMID 29911972]; HDAC1 (IntAct/BioGRID/HPRD) [PMID 14581478, 15451426, 16919237, 17000776, 21258344, 23752268 and 3 more]; HDAC2 (IntAct/BioGRID/HPRD) [PMID 14581478, 15451426, 16919237, 21258344, 23752268]; HDAC3 (IntAct/BioGRID) [PMID 16919237, 17227585]; HDAC4 (IntAct/BioGRID/HPRD) [PMID 16919237]; HDAC5 (IntAct/BioGRID/HPRD) [PMID 16919237]; HDAC6 (IntAct/BioGRID/HPRD) [PMID 16919237]; HNF1B (IntAct/BioGRID) [PMID 35140242].
BRMS1 interacts with HNRNPL (BioGRID) [PMID 28611215]; HSP90AA1 (IntAct/BioGRID/HPRD) [PMID 16919237]; HSPA4 (BioGRID/HPRD) [PMID 16919237]; HSPA8 (IntAct) [PMID 16919237]; IL13RA2 (IntAct/BioGRID) [PMID 25640309]; ING1 (BioGRID/HPRD) [PMID 15451426, 33961781]; ING2 (IntAct/BioGRID) [PMID 28514442, 33961781]; KLF16 (IntAct/BioGRID) [PMID 35140242]; KLF9 (IntAct/BioGRID) [PMID 35140242]; KLK9 (IntAct/BioGRID) [PMID 25640309]; KPNA5 (IntAct/BioGRID/HPRD) [PMID 16919237]; LRIF1 (BioGRID/HPRD) [PMID 16169070]; LYPD3 (IntAct/BioGRID) [PMID 25640309]; MAX (BioGRID) [PMID 33961781]; MBIP (IntAct/BioGRID) [PMID 28514442]; MCRS1 (IntAct/BioGRID) [PMID 32296183]; METTL14 (IntAct/BioGRID) [PMID 29507755]; METTL3 (IntAct/BioGRID) [PMID 29507755]; MRC2 (IntAct/BioGRID) [PMID 25640309]; MXD1 (IntAct/BioGRID) [PMID 26186194, 28514442]; MXD3 (IntAct/BioGRID) [PMID 28514442, 33961781]; NFKB1 (BioGRID) [PMID 17000776]; NMI (IntAct/BioGRID) [PMID 16919237, 25416956, 30217970, 31515488]; PADI6 (BioGRID) [PMID 33961781]; PFDN5 (HPRD) [PMID 16919237].
BRMS1 interacts with PHB1 (DIP) [PMID 12065415]; POLR2E (IntAct/BioGRID) [PMID 28514442]; PRPS1 (IntAct/BioGRID) [PMID 26186194, 28514442, 33961781]; PRPS2 (BioGRID) [PMID 33961781]; PSMC3IP (IntAct/BioGRID) [PMID 25640309]; RBBP4 (BioGRID/HPRD) [PMID 14581478, 15451426, 33961781]; RBBP7 (IntAct/BioGRID/HPRD) [PMID 14581478, 15451426, 26186194, 27705803, 28514442, 33961781]; RBP1 (HPRD) [PMID 15451426]; RELA (BioGRID) [PMID 17000776]; RIF1 (IntAct) [PMID 16169070]; RNF113A (BioGRID) [PMID 35819319]; SAP25 (BioGRID) [PMID 16449650]; SAP30 (IntAct/BioGRID/HPRD) [PMID 14581478, 15451426, 26496610, 33961781]; SIN3A (IntAct/BioGRID/HPRD) [PMID 14581478, 15451426, 21258344, 23390556]; SIN3B (BioGRID) [PMID 14581478]; SINHCAF (IntAct/BioGRID) [PMID 22865885, 28514442, 33961781]; SKP2 (BioGRID) [PMID 34237211]; SMARCE1 (IntAct/BioGRID/HPRD) [PMID 16919237, 25416956]; SMTN (IntAct/BioGRID/HPRD) [PMID 16919237]; SNAI1 (IntAct/BioGRID) [PMID 25640309]; SNX6 (BioGRID) [PMID 20830743]; SPOP (BioGRID) [PMID 22085717]; SRC (BioGRID) [PMID 36197962]; SUDS3 (IntAct/BioGRID) [PMID 14581478, 16919237]; TAF1 (IntAct/BioGRID/HPRD) [PMID 16919237].
BRMS1 interacts with TGIF2 (BioGRID) [PMID 33961781]; TGIF2LX (BioGRID) [PMID 33961781]; THRSP (IntAct/BioGRID) [PMID 25640309]; TRIM7 (BioGRID) [PMID 32853985]; UBE2D1 (BioGRID) [PMID 23269275]; UBE2O (BioGRID) [PMID 36273042]; WDR59 (BioGRID) [PMID 33961781]; WTAP (IntAct/BioGRID) [PMID 29507755]; YWHAE (BioGRID) [PMID 26980766]; ZNF704 (IntAct/BioGRID) [PMID 28514442, 33961781].
BRMS1 is in a complex with ARID4A (IntAct/CORUM) [PMID 11238380, 14559996, 14681455, 16387653, 20142042, 24189169 and 1 more]; ARID4B (IntAct/CORUM) [PMID 11238380, 14559996, 14581478, 14681455, 20142042, 24189169 and 1 more]; BRMS1L (IntAct/CORUM) [PMID 11238380, 14559996, 14681455, 16387653, 20142042, 24189169 and 1 more]; HDAC1 (IntAct/CORUM) [PMID 11238380, 14559996, 14581478, 14681455, 16387653, 20142042 and 2 more]; HDAC2 (IntAct/CORUM) [PMID 11238380, 14559996, 14581478, 14681455, 16387653, 20142042 and 2 more]; ING1 (IntAct) [PMID 11238380, 14559996, 14681455, 20142042, 24189169, 33800128]; ING2 (IntAct/CORUM) [PMID 11238380, 14559996, 14681455, 16387653, 20142042, 24189169 and 1 more]; OGT (IntAct) [PMID 11238380, 14559996, 14681455, 20142042, 24189169, 33800128]; RBBP4 (IntAct/CORUM) [PMID 11238380, 14559996, 14581478, 14681455, 16387653, 20142042 and 2 more]; RBBP7 (IntAct/CORUM) [PMID 11238380, 14559996, 14581478, 14681455, 16387653, 20142042 and 2 more]; SAP130 (IntAct/CORUM) [PMID 11238380, 14559996, 14681455, 16387653, 20142042, 24189169 and 1 more]; SAP30 (IntAct/CORUM) [PMID 11238380, 14559996, 14581478, 14681455, 16387653, 20142042 and 2 more]; SAP30L (IntAct) [PMID 11238380, 14559996, 14681455, 20142042, 24189169, 33800128]; SIN3A (IntAct/CORUM) [PMID 11238380, 14559996, 14581478, 14681455, 16387653, 20142042 and 2 more]; SIN3B (IntAct/CORUM) [PMID 11238380, 14559996, 14581478, 14681455, 20142042, 24189169 and 1 more]; SINHCAF (IntAct) [PMID 11238380, 14559996, 14681455, 20142042, 24189169, 33800128]; SUDS3 (IntAct/CORUM) [PMID 11238380, 14559996, 14681455, 16387653, 20142042, 24189169 and 1 more]; TET1 (IntAct) [PMID 11238380, 14559996, 14681455, 20142042, 24189169, 33800128].